Drugs and their targets in the Therapeutic Target Database (DSigDB)
Organism: Homo sapiens

CHEMBL1083668: inhibitor of ADRB3, ADRB1, ADRB2
BRL 37344 sodium: inhibitor of ADRB3, ADRB1, ADRB2
CHEMBL1083667: inhibitor of ADRB3, ADRB1, ADRB2
Linetastine: inhibitor of PRKCB, ALOX5; agonist of ADRB3; drug s of ADRB3, ALOX5
ProTec: drug s of AGPAT1
3-Phenyl-5H-indeno[1,2-c]pyridazin-5-one: inhibitor of AGTR1
CHEMBL1076633: inhibitor of AGTR1
Olmesartan medoxomil: antagonist of AGTR1; drug s of AGTR1
valsartan: antagonist of AGTR1; drug s of AGTR1
candesartan: antagonist of AGTR1; drug s of AGTR1
AGN-PC-0BEOT9: antagonist of AGTR1
CHEMBL1076613: inhibitor of AGTR1
TASOSARTAN: antagonist of AGTR1; drug s of AGTR1
CHEMBL1076604: inhibitor of AGTR1
Exp3174: inhibitor of AGTR1
EPROSARTAN MESYLATE: antagonist of AGTR1; drug s of AGTR1
CHEMBL1076632: inhibitor of AGTR1
Saprisartan: antagonist of AGTR1; drug s of AGTR1
Olmesartan: antagonist of AGTR1; drug s of AGTR1
Gbr 12935: antagonist of AGTR1
CHEMBL289614: inhibitor of AGTR1
Eprosartan: antagonist of AGTR1; drug s of AGTR1
GNF-PF-3832: inhibitor of AGTR1
CHEMBL1076602: inhibitor of AGTR1
CHEMBL305876: antagonist of AGTR1
losartan: antagonist of AGTR1; drug s of AGTR1
CHEMBL1076601: inhibitor of AGTR1
irbesartan: antagonist of AGTR1; drug s of AGTR1
GNF-PF-2812: inhibitor of AGTR1
Telmisartan: antagonist of AGTR1; drug s of AGTR1
CV-11194: inhibitor of AGTR1
CHEMBL1076612: inhibitor of AGTR1
CHEMBL71254: inhibitor of AGTR1
CHEMBL1076603: inhibitor of AGTR1
ANGIOTENSIN II: inhibitor of AGTR1, AGTR2
CHEMBL302102: inhibitor of AGTR1, AGTR2
CHEMBL24322: inhibitor of AGTR1, AGTR2
L-162,313: inhibitor of AGTR1, AGTR2
Saralasin: inhibitor of AGTR1, AGTR2
CHEMBL9642: inhibitor of AGTR2
